# Cdk8 (cyclin dependent kinase 8)

Organism: Mus musculus
Source: TransmiR v3, ChIP-seq

Level 1: binding at a predicted promoter (9):
mmu-mir-101c, mmu-mir-5119, mmu-mir-6927, mmu-mir-6236, mmu-mir-1945, mmu-mir-7003, mmu-mir-5098, mmu-mir-3095, mmu-mir-3097

Level 2: binding at a promoter supported by high-throughput data (17):
mmu-mir-30e, mmu-mir-3535, mmu-mir-290a, mmu-mir-294, mmu-mir-30c-1, mmu-mir-367, mmu-mir-295, mmu-mir-7052, mmu-mir-302b, mmu-mir-33, mmu-mir-291b, mmu-mir-302a, mmu-mir-291a, mmu-mir-292a, mmu-mir-293, mmu-mir-302d, mmu-mir-302c
